Set: cytolysis
Species: Homo sapiens
Database: Harmonizome dataset GO Biological Process Annotations 2015
Description: The rupture of cell membranes and the loss of cytoplasm. (Gene Ontology, GO_0019835)
Link: http://amigo.geneontology.org/amigo/term/GO:0019835
Set type: biological process

Genes (23):
ALB, APOL1, BAK1, C5, C6, C7, C8A, C8B, C8G, C9, CAPN3, GFUS, GZMA, GZMB, GZMH, GZMM, HPRT1, LYZ, MICA, MICB, MMD, P2RX7, PRF1
